Phenotype: normal monoacylglycerol phosphate chain length
Species: Schizosaccharomyces pombe
Database: PomBase single-locus phenotype annotations
Description: A cell phenotype observed in the vegetative growth phase of the life cycle in which the cell contains monoacylglycerol phosphates (also called lysophospholipids) that have normal length fatty acid chain residues.
Identifier: FYPO:0005582
Synonyms: normal lysophospholipid chain length; normal lysophospholipid fatty acid chain length; normal monoacylglycerol phosphate chain length during vegetative growth; normal monoacylglycerol phosphate fatty acid chain length
Parent terms: is a normal vegetative phenotype

Genes whose perturbation gives this phenotype (1):
- mga2 (IPT/TIG ankyrin repeat-containing transcription regulator): mga2delta (deletion, Substance quantification) PMID:27053105
